G6PC2
Homo sapiens, miEAA, miRTarBase mature

microRNAs (2):
- hsa-miR-409-3p
- hsa-miR-377-5p
